GO term: myosin phosphatase regulator activity
Species: Homo sapiens
Database: Gene Ontology annotations
Description: Binds to and modulates of the activity of myosin phosphatase.
Identifier: GO:0017020
Parent terms: is a protein phosphatase regulator activity
Aspect: molecular function
Evidence codes: IBA biological aspect of ancestor; IDA direct assay

Genes annotated directly (1):
- DMPK (DM1 protein kinase): enables, IDA PMID:11287000

Genes annotated directly: enables, IBA (5):
- PPP1R12A (protein phosphatase 1 regulatory subunit 12A)
- PPP1R12B (protein phosphatase 1 regulatory subunit 12B)
- PPP1R12C (protein phosphatase 1 regulatory subunit 12C)
- PPP1R16A (protein phosphatase 1 regulatory subunit 16A)
- PPP1R16B (protein phosphatase 1 regulatory subunit 16B)
